cysteine-type endopeptidase activator activity involved in apoptotic process
Bos taurus, Gene Ontology annotations

Binds to and increases the rate of proteolysis catalyzed by a cysteine-type endopeptidase involved in the apoptotic process.

Identifier: GO:0008656
Parent terms: is a peptidase activator activity involved in apoptotic process; is a cysteine-type endopeptidase regulator activity involved in apoptotic process
Aspect: molecular function
Evidence codes: IBA biological aspect of ancestor; IEA electronic annotation; ISS sequence or structural similarity

Genes annotated directly (2):
- CTSH (cathepsin H): enables, ISS; IBA
- NKX3-1 (NK3 homeobox 1): enables, IEA
